Set: peroxisomal membrane
Species: Homo sapiens
Database: Harmonizome dataset GO Cellular Component Annotations 2025
Description: The lipid bilayer surrounding a peroxisome. (Gene Ontology, GO_0005778)
Link: http://amigo.geneontology.org/amigo/term/GO:0005778
Set type: cellular component
Association: gene-cellular component associations from curated gene annotations
Measurement: association by literature curation

Genes (54):
- ABCD1 (ATP binding cassette subfamily D member 1)
- ABCD2 (ATP binding cassette subfamily D member 2)
- ABCD3 (ATP binding cassette subfamily D member 3)
- ABCD4 (ATP binding cassette subfamily D member 4)
- ACBD5 (acyl-CoA binding domain containing 5)
- AGPS (alkylglycerone phosphate synthase)
- ALDH3A2 (aldehyde dehydrogenase 3 family member A2)
- ATAD1 (ATPase family AAA domain containing 1)
- CNOT1 (CCR4-NOT transcription complex subunit 1)
- DECR2 (2,4-dienoyl-CoA reductase 2)
- DHRS4 (dehydrogenase/reductase 4)
- DHRS7B (dehydrogenase/reductase 7B)
- FAR1 (fatty acyl-CoA reductase 1)
- FAR2 (fatty acyl-CoA reductase 2)
- FIS1 (fission, mitochondrial 1)
- GDAP1 (ganglioside induced differentiation associated protein 1)
- GLYAT (glycine-N-acyltransferase)
- GNPAT (glyceronephosphate O-acyltransferase)
- HMGCR (3-hydroxy-3-methylglutaryl-CoA reductase)
- HSD17B4 (hydroxysteroid 17-beta dehydrogenase 4)
- IMPDH2 (inosine monophosphate dehydrogenase 2)
- MAP2K2 (mitogen-activated protein kinase kinase 2)
- MAVS (mitochondrial antiviral signaling protein)
- MGST1 (microsomal glutathione S-transferase 1)
- MPV17 (mitochondrial inner membrane protein MPV17)
- NBR1 (NBR1 autophagy cargo receptor)
- PECR (peroxisomal trans-2-enoyl-CoA reductase)
- PEX10 (peroxisomal biogenesis factor 10)
- PEX11A (peroxisomal biogenesis factor 11 alpha)
- PEX11B (peroxisomal biogenesis factor 11 beta)
- PEX11G (peroxisomal biogenesis factor 11 gamma)
- PEX12 (peroxisomal biogenesis factor 12)
- PEX13 (peroxisomal biogenesis factor 13)
- PEX14 (peroxisomal biogenesis factor 14)
- PEX16 (peroxisomal biogenesis factor 16)
- PEX19 (peroxisomal biogenesis factor 19)
- PEX2 (peroxisomal biogenesis factor 2)
- PEX26 (peroxisomal biogenesis factor 26)
- PEX3 (peroxisomal biogenesis factor 3)
- PEX5 (peroxisomal biogenesis factor 5)
- PEX5L (peroxisomal biogenesis factor 5 like)
- PEX6 (peroxisomal biogenesis factor 6)
- PEX7 (peroxisomal biogenesis factor 7)
- PJVK (pejvakin)
- PNPLA8 (patatin like domain 8, phospholipase A2)
- PXMP2 (peroxisomal membrane protein 2)
- PXMP4 (peroxisomal membrane protein 4)
- RAB8B (RAB8B, member RAS oncogene family)
- SLC25A17 (solute carrier family 25 member 17)
- SLC27A2 (solute carrier family 27 member 2)
- TRIM37 (tripartite motif containing 37)
- TTC1 (tetratricopeptide repeat domain 1)
- USP30 (ubiquitin specific peptidase 30)
- ZNF260 (zinc finger protein 260)
